Organism: Mus musculus
Source: miEAA, GO Annotations indirect mature

microRNAs (54):
mmu-let-7b-5p, mmu-miR-101a-3p, mmu-miR-101b-3p, mmu-miR-129-1-3p, mmu-miR-129-2-3p, mmu-miR-129-5p, mmu-miR-136-5p, mmu-miR-144-3p, mmu-miR-149-5p, mmu-miR-155-5p, mmu-miR-15a-5p, mmu-miR-17-5p, mmu-miR-181a-5p, mmu-miR-1896, mmu-miR-190a-5p, mmu-miR-1b-5p, mmu-miR-218-5p, mmu-miR-223-3p, mmu-miR-24-3p, mmu-miR-26a-5p, mmu-miR-297a-5p, mmu-miR-297b-3p, mmu-miR-297b-5p, mmu-miR-297c-5p, mmu-miR-3087-3p,
mmu-miR-30e-5p, mmu-miR-324-3p, mmu-miR-329-3p, mmu-miR-340-5p, mmu-miR-342-3p, mmu-miR-345-3p, mmu-miR-3470b, mmu-miR-3471, mmu-miR-362-3p, mmu-miR-377-3p, mmu-miR-425-5p, mmu-miR-466a-3p, mmu-miR-466b-3p, mmu-miR-466c-3p, mmu-miR-466d-3p, mmu-miR-466e-3p, mmu-miR-466f-3p, mmu-miR-466h-3p, mmu-miR-466i-3p, mmu-miR-466m-3p, mmu-miR-466o-3p, mmu-miR-466p-3p, mmu-miR-467g, mmu-miR-5119, mmu-miR-592-5p,
mmu-miR-669n, mmu-miR-758-3p, mmu-miR-7b-5p, mmu-miR-9-5p

microRNA set: regulation of synaptic vesicle cycle (GO:0098693)
